Organism: Drosophila melanogaster
Source: Alliance of Genome Resources disease annotations
Evidence codes: IEA electronic annotation

Associated genes (2):
- dnc (dunce): implicated via orthology, IEA based on PDE4D (Hsa)
- Pka-R1 (Protein kinase, cAMP-dependent, regulatory subunit type 1): implicated via orthology, IEA based on PRKAR1A (Hsa), Prkar1a (Mmu)

Disease: acrodysostosis
A dysostosis that results in shortening of interphalangeal joints located in hand or located in foot along with mental deficiency.
Identifier: DOID:14669
Synonyms: acrodysplasia; Arkless-Graham syndrome; Maroteaux-Malamut syndrome; nasal hypoplasia-peripheral dysostosis-mental retardation syndrome; peripheral dysostosis; peripheral dysostosis-nasal hypoplasia-mental retardation (PNM) syndrome
Parent terms: is a intellectual disability; is a dysostosis; is a osteochondrodysplasia
